Organism: Dictyostelium discoideum
Source: Gene Ontology annotations
Aspect: biological process
Evidence codes: IBA biological aspect of ancestor; IEA electronic annotation; IMP mutant phenotype

Genes annotated directly (3):
- vmp1 (TMEM49 family protein): acts upstream of or within, IMP PMID:34328055
- wdr45l (WD repeat domain phosphoinositide-interacting protein 3): acts upstream of or within, IMP PMID:34328055
- DDB_G0275851 (OS-9-related protein): involved in, IEA; IBA

Genes annotated directly: involved in, IEA (9):
- ireA (IRE family protein kinase)
- irlA (IRE family protein kinase)
- irlB-1 (IRE family protein kinase)
- irlB-2 (IRE family protein kinase)
- irlC (IRE family protein kinase)
- irlD (IRE family protein kinase)
- irlE (IRE family protein kinase)
- irlF-1 (IRE family protein kinase)
- irlF-2 (IRE family protein kinase)

Genes annotated directly: involved in, IBA (16):
- bzpC (hypothetical protein)
- bzpL (hypothetical protein)
- DDB_G0270160 (hypothetical protein)
- DDB_G0270746 (WD40 repeat-containing protein)
- DDB_G0275381 (hypothetical protein)
- DDB_G0275951 (hypothetical protein)
- DDB_G0276445 (heat shock protein Hsp70 family protein)
- DDB_G0277051 (glycoside hydrolase family 47 protein)
- DDB_G0282025 (hypothetical protein)
- DDB_G0285587 (hypothetical protein)
- DDB_G0287745 (DUF733 family protein)
- DDB_G0288849 (hypothetical protein)
- DDB_G0293170 (hypothetical protein)
- derl1 (hypothetical protein)
- derl2 (hypothetical protein)
- yod1 (C2H2-type zinc finger-containing protein)

GO term: endoplasmic reticulum unfolded protein response
The series of molecular signals generated as a consequence of the presence of unfolded proteins in the endoplasmic reticulum (ER) or other ER-related stress; results in changes in the regulation of transcription and translation.
Identifier: GO:0030968
Synonyms: ER unfolded protein response; erUPR
Parent terms: is a response to endoplasmic reticulum stress; is a intracellular signal transduction; part of cellular response to unfolded protein
Child terms with annotated genes: IRE1-mediated unfolded protein response (9)
